Factor: DDIT3 (DNA damage inducible transcript 3)
Organism: Homo sapiens
Source: GTRD 20.06 (part 1 of 2)
Method: at least one ChIP-seq meta-cluster of the factor in the promoter, -1000 to +100 bp from the transcription start site

Bound genes (3712):
AARS1, AATF, ABCA10, ABCA5, ABCB6, ABCB9, ABCC10, ABCC8, ABCD3, ABCF2, ABCG1, ABCG2, ABHD11, ABHD14B, ABHD16A, ABHD17B, ABLIM2, ABRACL, ABT1, AC000035.1, AC000068.2, AC002480.4, AC003685.1, AC003687.1, AC004869.2,
AC004870.2, AC005280.1, AC005323.1, AC005324.5, AC005332.4, AC005523.1, AC005632.3, AC005696.1, AC005703.1, AC005703.2, AC005736.2, AC005828.4, AC006058.3, AC006159.1, AC007671.1, AC007728.3, AC007950.2, AC008063.2, AC008676.1, AC008805.2, AC009063.1, AC009063.3, AC009093.2, AC009093.6, AC009118.2,
AC009163.7, AC009509.2, AC009812.1, AC010201.1, AC010327.5, AC010333.3, AC010336.1, AC010976.1, AC011498.1, AC011509.1, AC011601.1, AC011731.1, AC012065.1, AC012306.2, AC012313.9, AC012615.1, AC012615.5, AC013451.2, AC013652.2, AC015849.2, AC015912.3, AC015936.2, AC016257.1, AC016738.1, AC017006.1,
AC017083.1, AC018521.7, AC019197.1, AC020905.1, AC021594.2, AC022146.2, AC022336.2, AC022364.1, AC022509.3, AC022509.4, AC025262.1, AC025283.2, AC026787.1, AC027281.1, AC027682.4, AC034213.1, AC037486.1, AC040170.1, AC040904.1, AC053503.5, AC064801.1, AC068196.1, AC068205.2, AC068580.1, AC069209.1,
AC073263.2, AC073283.2, AC073842.1, AC074031.1, AC074032.1, AC074194.1, AC074286.1, AC078850.2, AC078880.4, AC079305.1, AC079322.1, AC080013.5, AC080129.1, AC083843.2, AC084125.1, AC084346.1, AC084398.2, AC084871.1, AC087190.2, AC087239.1, AC087388.1, AC087521.3, AC090409.1, AC090948.2, AC091962.1,
AC092067.1, AC092119.2, AC092327.2, AC092435.1, AC092673.1, AC092807.2, AC092807.3, AC092839.2, AC092944.1, AC092953.2, AC095057.2, AC099314.1, AC099541.1, AC100791.1, AC104389.5, AC104695.4, AC104777.1, AC105390.1, AC106028.2, AC106820.4, AC108482.1, AC112220.2, AC113615.1, AC114956.3, AC116025.2,
AC117383.1, AC118755.1, AC120498.9, AC121338.1, AC123595.2, AC124067.1, AC124067.2, AC124276.1, AC126696.1, AC127002.2, AC128709.1, AC128709.3, AC132872.1, AC132872.2, AC134349.1, AC137630.3, AC137834.2, AC138512.1, AC145285.6, AC243585.2, AC245060.5, ACAA2, ACACA, ACAD9, ACAP2,
ACAP3, ACCS, ACD, ACIN1, ACOT6, ACOX1, ACOX2, ACSF2, ACSS2, ACTG1, ACTMAP, ACTN1, ACTN2, ACVR1, ACY1, AD000671.3, ADAM10, ADAM28, ADAMTS1, ADAMTS12, ADAMTS7P4, ADAR, ADAT2, ADCY7, ADD3,
ADGRD1, ADGRF4, ADGRG1, ADGRG6, ADIPOR1, ADIPOR2, ADISSP, ADK, ADNP2, AEBP1, AEBP2, AF111167.1, AFAP1L1, AFF1, AFF4, AFF4-DT, AGER, AGPAT3, AGPS, AGTRAP, AHCYL2, AHRR, AIDA, AIG1, AIMP2,
AIRIM, AJUBA, AK9, AKAP10, AKAP11, AKAP12, AKNAD1, AKR1A1, AKT1S1, AKT3, AL008635.1, AL021408.1, AL022724.2, AL023581.1, AL023803.3, AL049775.2, AL049775.3, AL049796.1, AL110115.2, AL117332.1, AL121578.3, AL121583.1, AL121672.1, AL121892.1, AL135934.1,
AL136301.1, AL137060.3, AL138762.1, AL139246.4, AL139246.5, AL139288.1, AL139383.1, AL139412.1, AL139420.2, AL158071.5, AL158152.2, AL161640.1, AL353150.1, AL353622.2, AL353651.1, AL355112.1, AL355310.1, AL356124.2, AL359636.1, AL359711.2, AL445223.1, AL445307.1, AL513314.1, AL590666.1, AL590787.1,
AL596223.2, AL645608.8, AL691403.2, ALCAM, ALDH1L1-AS1, ALDH2, ALDH3A2, ALDH4A1, ALDH6A1, ALG1, ALG13, ALG3, ALKBH3-AS1, ALOX5AP, ALOXE3, ALPK1, ALPK2, ALS2CL, AMANZI, AMDHD1, AMDHD2, AMIGO1, AMMECR1L, AMN1-AS1, AMPD3,
AMZ1, AMZ2, ANAPC11, ANAPC13, ANAPC5, ANGEL1, ANK2, ANKRD1, ANKRD11, ANKRD11-AS2, ANKRD12, ANKRD13A, ANKRD13C, ANKRD27, ANKRD28, ANKRD33BP1, ANKRD42, ANKRD42-DT, ANKRD53, ANLN, ANP32B, ANP32E, ANXA1, ANXA11, ANXA6,
AP000347.2, AP000697.1, AP000769.2, AP000781.1, AP000864.1, AP000936.1, AP001267.4, AP001269.4, AP001341.1, AP001432.1, AP001437.1, AP001972.2, AP002478.2, AP003064.2, AP005329.3, AP006623.1, AP1AR, AP1M1, AP1S2, AP2B1, AP2S1, AP3M2, AP4M1, AP5Z1, APBA2,
APBA3, APBB2, APC, APEX1, APLF, APOL2, APOLD1, AQP3, ARAP1, AREG, ARFGEF2, ARHGAP12, ARHGAP25, ARHGAP26, ARHGAP4, ARHGEF10, ARHGEF16, ARHGEF19, ARHGEF3, ARHGEF7, ARID1A, ARL14EPL, ARL15, ARL2, ARL2-SNX15,
ARL3, ARL4A, ARL5AP3, ARL6IP5, ARL8B, ARMC9, ARMCX1, ARMCX3, ARMCX4, ARMCX6, ARNT, ARNT2, ARNT2-AS3, ARPC2, ARPC5, ARPC5L, ARRDC1, ARRDC3, ARRDC4, ARSG, ASB1, ASCC2, ASCC3, ASNS, ASPH,
ASPHD1, ASPSCR1, ASXL2, ATF1, ATF3, ATF6, ATG101, ATG3, ATG5, ATG7, ATOSA, ATP13A3, ATP2B1, ATP2C1, ATP5IF1, ATP5MC2, ATP5PB, ATP6V0A1, ATP6V0B, ATP6V0C, ATP6V0D1, ATP6V0D1-DT, ATP6V0E1, ATP6V0E2, ATP6V1C1,
ATP6V1E1, ATP6V1E2, ATP6V1G1, ATP6V1G2, ATP6V1G2-DDX39B, ATP8B4, ATPAF2, ATXN10, ATXN1L, ATXN2L, ATXN3, AURKA, AVPI1, B3GALT6, B3GAT3, B4GALT2, B4GALT7, BAALC, BAG2, BAG3, BARHL1, BAX, BBC3, BBIP1, BCAR3,
BCAS3, BCAT1, BCL2, BCL2A1, BCL2L10, BCL2L13, BCL6, BCRP2, BDKRB2, BDNF, BDP1, BEGAIN, BEND6, BEST1, BEX1, BEX3, BEX4, BHLHE40, BIN1, BIRC6, BLOC1S1, BMAL1, BMF, BMI1, BMP1,
BMP2K, BMP2K-DT, BMP4, BNC2, BNC2-AS1, BNIP3L, BOLA1, BPNT1, BPTF, BRCA1, BRCA2, BRD1, BRD2, BRD3, BRD4, BRI3, BROX, BRSK1, BRWD1, BSG, BSN, BTBD19, BTBD7, BTF3L4, BUB3,
BUD31, BX284668.6, BX470209.2, BZW2, C10orf53, C10orf88, C10orf95-AS1, C12orf75-AS1, C12orf76, C14orf132, C15orf62, C19orf25, C19orf38, C19orf47, C1orf174, C1orf216, C1QTNF2, C1QTNF6, C1RL, C2, C2-AS1, C2CD2L, C2CD5, C2orf42, C2orf76,
C3, C4orf33, C4orf36, C4orf46, C5, C5AR1, C6orf132, C6orf62, C8orf74, C9orf43, C9orf85, CAB39, CABLES1, CACNA1A, CACUL1, CACYBP, CAD, CALCB, CALD1, CALR, CAMK1G, CAMK2D, CAMK2G, CAMKMT, CAMP,
CAMSAP3, CAMTA1, CAMTA2, CANX, CAPG, CAPN10, CAPN10-DT, CAPN7, CAPS, CARS1, CASK, CASP4, CASP5, CASP9, CASS4, CAST, CAV1, CBFA2T2, CBX4, CBX6, CC2D1B, CCAR1, CCDC125, CCDC138, CCDC14,
CCDC159, CCDC163, CCDC171, CCDC191, CCDC32, CCDC33, CCDC38, CCDC47, CCDC57, CCDC61, CCDC77, CCDC80, CCDC85C, CCDC88C, CCDC9, CCDC90B, CCDC91, CCDC9B, CCL5, CCNB1, CCNB3, CCND2, CCNG2, CCNK, CCNL1,
CCNT1, CCNYL1, CCNYL2, CCT5, CD151, CD164, CD274, CD36, CD44, CD46, CD63, CD63-AS1, CD70, CD99, CDC40, CDC42EP3, CDC42EP5, CDC7, CDCA4, CDCA7L, CDCA8, CDCP2, CDHR2, CDIP1, CDK15,
CDK17, CDK19, CDK20, CDK4, CDK5R1, CDK7, CDKL1, CDKL3, CDKN2C, CEACAM19, CEBPB-AS1, CEBPG, CECR2, CELF1, CELSR1, CENPA, CENPH, CENPM, CENPP, CENPU, CEP120, CEP126, CEP162, CEP164, CEP350,
CEP41, CEP55, CEP63, CEP70, CEP95, CERCAM, CETP, CFAP107, CFAP299, CFAP52, CFDP1, CFL1, CFL2, CGRRF1, CHAC1, CHAF1A, CHCHD5, CHCT1, CHD1, CHD7, CHD9, CHEK1, CHEK2, CHIC1, CHILL1,
CHMP2A, CHMP4A, CHMP4C, CHN1, CHRM1, CHST1, CHSY1, CHTF8, CIAO2A, CIBAR2, CIDECP1, CIMIP5, CISD1, CISD2, CLASP2, CLCN3, CLCN4, CLCN6, CLCN7, CLDN6, CLDN7, CLIP1, CLIP4, CLK2, CLK3,
CLK4, CLMB, CLN3, CLN6, CLPB, CLPSL2, CLU, CLUH, CMC2, CMIP, CMKLR2, CMTR2, CNDP2, CNIH3, CNN3, CNNM3, CNOT10, CNOT12, CNPPD1, CNTRL, COA7, COG1, COL1A1, COL6A4P1, COL7A1,
COLEC11, COMMD2, COMMD4, COMMD5P1, COMMD6, COMMD8, COMMD9, COMTD1, COPB2, COPB2-DT, COPRS, COPS7A, COPZ1, COQ10B, COQ5, COQ7, COQ7-DT, COQ8B, CORO7, CORO7-PAM16, COSMOC, COTL1, COX14, COX18, COX6CP5,
CPA3, CPEB4, CPNE2, CPSF2, CPSF6, CRAT, CREB1, CREB3L1, CREB3L4, CREB5, CREBRF, CRIM1, CRISPLD1, CRK, CRYBG2, CSAD, CSF3, CSNK1E, CST7, CSTA, CSTB, CSTF1, CSTF3, CSTF3-DT, CTF1,
CTIF, CTNNA1, CTNS, CTR9, CTSA, CTSB, CTSC, CTSD, CTSE, CTSF, CUEDC1, CUL2, CUL3, CUL4B, CUL5, CUTA, CXADR, CXCL2, CXCL8, CXXC1, CYB5R2, CYP11A1, CYP24A1, CYP27B1, CYTH3,
D2HGDH, DAAM1, DACT1, DAGLB, DAP-DT, DAPK3, DAW1, DAXX, DAZAP2, DBI, DBP, DCAF11, DCAF13, DCAF8, DCK, DCPH1, DCTN4, DCUN1D3, DCUN1D4, DCUN1D5, DDAH1, DDERMMAL, DDIT3, DDIT4, DDR2,
DDRGK1, DDX10, DDX17, DDX18, DDX19B, DDX21, DDX24, DDX27, DDX42, DDX43, DDX5, DDX54, DEAF1, DEDD2, DEF8, DENND10, DENND2B, DENND5B, DENND5B-AS1, DENND6A, DENND6A-DT, DEPDC1, DEPDC7, DET1, DFFA,
DGKD, DGKG, DGKQ, DGLUCY, DHCR7, DHCR7-DT, DHDDS, DHFR, DHPS, DHX35, DHX37, DHX58, DIO2, DIP2B, DIS3L, DISC1, DISP3, DKC1, DKK1, DLEU2, DLG1, DLG1-AS1, DLG2, DLGAP1-AS6, DLX2,
DLX2-DT, DLX4, DMAC2L, DMGDH, DNAAF1, DNAAF19, DNAAF5, DNAH11, DNAJA3, DNAJB1, DNAJB9, DNAJC13, DNAJC16, DNAJC19, DNAJC22, DNAJC8, DNPH1, DOCK10, DOCK5, DOCK9, DOHH, DOLK, DPAGT1, DPP7, DPP9,
DPY19L1, DPY19L2P1, DRAM1, DRC1, DRC10, DRC3, DRC9, DROSHA, DST, DTNA, DTNA-AS1, DTNBP1, DTWD1, DUS3L, DUSP1, DUSP3, DUSP6, DUSP7, DUSP8, DVL2, DYM, DYNC1I2, DYNC1LI2, DYNC1LI2-DT, DYNC2H1,
DYNLT3, DYNLT4, DYRK1A, DYRK1B, DZIP1, E2F1, E2F2, E4F1, EAF2, EARS2, ECD, ECE2, ECHDC1, EDEM1, EEF1AKMT1, EEF1D, EEF2, EEF2K, EFCAB10, EFCAB12, EFCAB13, EFEMP2, EFHB, EFHD1, EFNA1,
EFNA5, EFTUD2, EGFLAM-AS5, EGFR, EGLN2, EGOT, EHD1, EHMT2, EID1, EIF1, EIF1B, EIF2S3, EIF3A, EIF3B, EIF3F, EIF3G, EIF4A1, EIF4B, EIF4E, EIF4G1, EIF4G2, EIF4G3, EIF4H, EIF5A2, ELK1,
ELL3, ELOVL4, ELP3, EMC1-AS1, EMC2, EMC9, EML1, EML2, EML4, ENC1, ENKUR, ENO2, ENO3, ENPP2, ENSG00000103472, ENSG00000105793, ENSG00000106540, ENSG00000124224, ENSG00000132832, ENSG00000144455, ENSG00000145391, ENSG00000159216, ENSG00000167774, ENSG00000167807, ENSG00000170919,
ENSG00000174325, ENSG00000174840, ENSG00000176124, ENSG00000177337, ENSG00000179038, ENSG00000182912, ENSG00000183514, ENSG00000184220, ENSG00000196205, ENSG00000196295, ENSG00000196951, ENSG00000197182, ENSG00000197536, ENSG00000197943, ENSG00000198948, ENSG00000204365, ENSG00000205579, ENSG00000206828, ENSG00000214289, ENSG00000214533, ENSG00000214900, ENSG00000215067, ENSG00000215154, ENSG00000215296, ENSG00000217643,
ENSG00000217801, ENSG00000217825, ENSG00000217862, ENSG00000218180, ENSG00000220204, ENSG00000220739, ENSG00000223725, ENSG00000223734, ENSG00000223774, ENSG00000223899, ENSG00000224505, ENSG00000224614, ENSG00000225205, ENSG00000225760, ENSG00000225914, ENSG00000226314, ENSG00000226419, ENSG00000226519, ENSG00000226570, ENSG00000226803, ENSG00000226964, ENSG00000227028, ENSG00000227036, ENSG00000227803, ENSG00000227959,
ENSG00000228201, ENSG00000228236, ENSG00000228624, ENSG00000228782, ENSG00000228917, ENSG00000229093, ENSG00000229694, ENSG00000229858, ENSG00000229947, ENSG00000230068, ENSG00000230284, ENSG00000230309, ENSG00000230555, ENSG00000230595, ENSG00000230882, ENSG00000230918, ENSG00000231160, ENSG00000231294, ENSG00000231302, ENSG00000231304, ENSG00000231933, ENSG00000231978, ENSG00000232259, ENSG00000232504, ENSG00000232807,
ENSG00000232848, ENSG00000232879, ENSG00000233058, ENSG00000233275, ENSG00000233292, ENSG00000233664, ENSG00000233684, ENSG00000233806, ENSG00000233825, ENSG00000233846, ENSG00000233858, ENSG00000234350, ENSG00000234352, ENSG00000234494, ENSG00000234690, ENSG00000234695, ENSG00000234784, ENSG00000234811, ENSG00000235072, ENSG00000235408, ENSG00000235424, ENSG00000235497, ENSG00000235513, ENSG00000235944, ENSG00000236347,
ENSG00000236352, ENSG00000236751, ENSG00000237892, ENSG00000237945, ENSG00000238266, ENSG00000239280, ENSG00000239332, ENSG00000241146, ENSG00000241721, ENSG00000242147, ENSG00000242162, ENSG00000243193, ENSG00000243243, ENSG00000243280, ENSG00000244167, ENSG00000244573, ENSG00000244627, ENSG00000245322, ENSG00000245385, ENSG00000245694, ENSG00000245750, ENSG00000246263, ENSG00000248092, ENSG00000248288, ENSG00000248444,
ENSG00000248456, ENSG00000248552, ENSG00000248925, ENSG00000249312, ENSG00000249572, ENSG00000249590, ENSG00000249673, ENSG00000249740, ENSG00000249755, ENSG00000249967, ENSG00000250282, ENSG00000250330, ENSG00000250362, ENSG00000250629, ENSG00000250644, ENSG00000250658, ENSG00000250727, ENSG00000250778, ENSG00000250938, ENSG00000251003, ENSG00000251105, ENSG00000251151, ENSG00000251161, ENSG00000251298, ENSG00000251301,
ENSG00000251484, ENSG00000251537, ENSG00000251675, ENSG00000251682, ENSG00000252139, ENSG00000253102, ENSG00000253455, ENSG00000253552, ENSG00000253698, ENSG00000253819, ENSG00000254275, ENSG00000254286, ENSG00000254552, ENSG00000254638, ENSG00000254692, ENSG00000254719, ENSG00000254779, ENSG00000254979, ENSG00000255139, ENSG00000255159, ENSG00000255234, ENSG00000255299, ENSG00000255400, ENSG00000255465, ENSG00000255606,
ENSG00000255835, ENSG00000255921, ENSG00000256028, ENSG00000256083, ENSG00000256196, ENSG00000256292, ENSG00000256861, ENSG00000256906, ENSG00000256950, ENSG00000257097, ENSG00000257135, ENSG00000257327, ENSG00000257379, ENSG00000257622, ENSG00000257725, ENSG00000257808, ENSG00000258011, ENSG00000258017, ENSG00000258026, ENSG00000258104, ENSG00000258179, ENSG00000258311, ENSG00000258404, ENSG00000258503, ENSG00000258620,
ENSG00000258691, ENSG00000258728, ENSG00000258793, ENSG00000258924, ENSG00000259023, ENSG00000259080, ENSG00000259215, ENSG00000259300, ENSG00000259380, ENSG00000259522, ENSG00000259637, ENSG00000259712, ENSG00000259784, ENSG00000259953, ENSG00000260000, ENSG00000260123, ENSG00000260350, ENSG00000260498, ENSG00000260657, ENSG00000260669, ENSG00000260702, ENSG00000260729, ENSG00000261045, ENSG00000261067, ENSG00000261071,
ENSG00000261431, ENSG00000261832, ENSG00000261884, ENSG00000262001, ENSG00000262304, ENSG00000262879, ENSG00000263212, ENSG00000263293, ENSG00000263709, ENSG00000263884, ENSG00000264057, ENSG00000264070, ENSG00000264187, ENSG00000264300, ENSG00000264772, ENSG00000265799, ENSG00000266304, ENSG00000266373, ENSG00000266904, ENSG00000266929, ENSG00000267002, ENSG00000267059, ENSG00000267174, ENSG00000267268, ENSG00000267321,
ENSG00000267340, ENSG00000267518, ENSG00000267519, ENSG00000267598, ENSG00000267634, ENSG00000267653, ENSG00000267751, ENSG00000267756, ENSG00000267905, ENSG00000267952, ENSG00000268061, ENSG00000268742, ENSG00000268858, ENSG00000269352, ENSG00000269473, ENSG00000269533, ENSG00000270296, ENSG00000270419, ENSG00000270808, ENSG00000270896, ENSG00000271600, ENSG00000271616, ENSG00000271680, ENSG00000271741, ENSG00000271980,
ENSG00000272162, ENSG00000272273, ENSG00000272277, ENSG00000272476, ENSG00000272834, ENSG00000272894, ENSG00000272931, ENSG00000273049, ENSG00000273217, ENSG00000273272, ENSG00000273345, ENSG00000273654, ENSG00000273812, ENSG00000274086, ENSG00000274259, ENSG00000274430, ENSG00000274884, ENSG00000276089, ENSG00000276528, ENSG00000276784, ENSG00000277427, ENSG00000277466, ENSG00000277599, ENSG00000277718, ENSG00000277967,
ENSG00000277981, ENSG00000278050, ENSG00000278102, ENSG00000278144, ENSG00000278400, ENSG00000278526, ENSG00000278863, ENSG00000278952, ENSG00000278966, ENSG00000279140, ENSG00000279235, ENSG00000279306, ENSG00000279320, ENSG00000279407, ENSG00000279409, ENSG00000279412, ENSG00000279534, ENSG00000279584, ENSG00000279683, ENSG00000279789, ENSG00000279865, ENSG00000279901, ENSG00000279907, ENSG00000279940, ENSG00000279964,
ENSG00000279992, ENSG00000280010, ENSG00000280139, ENSG00000280187, ENSG00000280211, ENSG00000280220, ENSG00000280302, ENSG00000280440, ENSG00000280852, ENSG00000281311, ENSG00000282885, ENSG00000283189, ENSG00000283253, ENSG00000283390, ENSG00000283515, ENTPD1-AS1, ENTPD3-AS1, ENTPD6, EP300-AS1, EPAS1, EPB41L4B, EPC1-AS1, EPCAM, EPG5, EPHA1,
EPHA1-AS1, EPHA2, EPRS1, EPS15, EPS8, EPS8L2, ERAP1, ERBB3, ERC2, ERCC1, ERCC4, ERGIC1, ERI1, ERI2, ERN1, ERP29, ESCO1, ESRP1, ESYT1, ETF1, ETFDH, ETS2, ETV1, ETV6, EVA1A-AS,
EVC, EVC2, EVI2B, EVL, EXOC1, EXOC3, EXOSC9, F3, FAAP100, FAAP20, FABP6, FADS1, FADS3, FAF1, FAH, FAHD1, FAM117A, FAM13A, FAM13B, FAM149B1, FAM167A, FAM168B, FAM169BP, FAM174C, FAM187A,
FAM193B, FAM217B, FAM219B, FAM21EP, FAM227B, FAM229B, FAM234B, FAM239C, FANCB, FANCM, FAXDC2, FBLN7, FBN3, FBXL2, FBXL20, FBXL5, FBXO10, FBXO31, FBXO32, FBXO33, FBXO38, FBXO41, FBXO48, FBXW4, FCRLB,
FDPSP8, FDX2, FDXR, FEM1A, FEM1B, FER, FERMT2, FERRY3, FEZ2, FGF1, FGF11, FGF2, FGFRL1, FGGY, FHAD1, FILIP1, FKBP9, FLAD1, FLCN, FLJ33534, FLOT1, FMC1, FMC1-LUC7L2, FMN2, FMR1,
FMR1-AS1, FN1, FNBP4, FNDC3A, FNIP1, FOCAD, FOCAD-AS1, FOSL2, FOSL2-AS1, FOXD1, FOXD3, FOXD3-AS1, FOXK1, FOXM1, FOXRED1, FOXRED2, FRAS1, FRMD4A, FRMD6, FRY, FST, FSTL3, FUBP3, FUT3, FYN,
FZD4, FZD4-DT, G2E3, G3BP1, GAA, GABARAP, GABRE, GAD1, GALC, GALNS, GALNT11, GALT, GAPDH, GAPDHP54, GAREM2, GARNL3, GARS1, GAS7, GATA2, GATB, GATD1, GATD1-DT, GBA1, GBA1LP, GBE1,
GBP2, GBP3, GBX2, GCNT2P1, GDAP2, GDF15, GDPD4, GEM, GEMIN7, GEMIN8, GET3, GET4, GFI1B, GFPT2, GFRA3, GGA2, GHITM, GID4, GIGYF2, GIPC1, GIT2, GJC1, GK, GLA, GLDC,
GLMP, GLT8D1, GLT8D2, GLTPD2, GLYR1, GMCL1, GMFB, GMNN, GMPPA, GMPR2, GNA11, GNA13, GNA15-DT, GNAI1, GNAI2, GNAS, GNB2, GNL2, GNL3L, GNPDA1, GNPTG, GNS, GOLIM4, GOLM2, GON4L,
GORAB-AS1, GORASP2, GOT1, GOT1-DT, GPA33, GPD1L, GPER1, GPNMB, GPR137, GPR146, GPR160, GPR176, GPR176-DT, GPRC5D-AS1, GPSM2, GPT2, GRAMD1B, GRAMD2B, GREB1, GRID2, GRIN2A, GRK4, GRN, GRPEL2, GSAP,
GSDMD, GSTO2, GTF2A1, GTF2A1-AS1, GTF2F2, GTF2H1, GTF2IRD1P1, GTF3C1, GTF3C5, GTPBP2, GTPBP6, GUSBP11, GXYLT2, GYG1, GZF1, H1-10, H2BC12, H2BC15, H4C4, HACD1, HAGH, HAGLR, HAPSTR1, HAS2-AS1, HASPIN,
HAUS4, HAUS6, HAVCR2, HAX1, HBP1, HCFC2, HCG20, HDAC11, HDAC11-AS1, HDAC4, HDAC4-AS1, HDAC5, HDAC7, HDGFL2, HDLBP, HECTD3, HECW2, HELQ, HEMK1, HEMK2, HERC5, HERPUD1, HES4, HEXA, HEXA-AS1,
HEXIM2, HHAT, HIF1A, HINFP, HIPK3, HIVEP2, HIVEP3, HK1, HLA-DMA, HLCS-AS1, HMBS, HMG20A, HMGB2, HMGB3P22, HMGCL, HMGCR, HMGN1, HMGN2, HMGN4, HMGXB3, HMOX1, HNRNPC, HNRNPF, HNRNPH1, HNRNPH2
